Organism: Homo sapiens
Source: Enrichr library Rummagene signatures
Set type: gene sets mined from supplementary tables of open-access papers
Resource: https://rummagene.com/

Labelled down (29):
AP3B1, ARIH1, CHAMP1, CTNNB1, DDX3X, GATAD2B, GRB14, HIVEP2, IQSEC2, LRP2, MAP3K1, MECP2, MTF1, MYT1L, PDHA1, PHIP, SCN2A, SETBP1, SETD5, SETDB2, SLC6A1, STXBP1, SYNCRIP, SYNGAP1, TMPRSS12,
TUBA1A, WAC, ZMYM6, ZNF292

Set: PMC4872454-tp201630x8.xlsx-ID DN LGD-CHD2
Study: PMC4872454
